# Endometrial Neoplasms

Organism: Homo sapiens
Source: Enrichr library PhenGenI Association 2021
Set type: genes mapped to variants associated with a trait
Resource: https://www.ncbi.nlm.nih.gov/gap/phegeni

Genes (64):
LSAMP, TDP2, MALRD1, SFPQ, SOX4, RPS6KA2-AS1, SMIM21, CASC15, RPL36P14, SCAF8, CSRNP3, EGLN3, GALNT3, VN1R84P, ADAM12, GMCL1, MIR6130, CYP19A1, HOXB2, RNGTT, RNY1P8, HOXB1, COX6B1P1, ZMYM4, MARK2P12,
SERPINH1, AKT1, LITAF, MIR3201, GDPD5, AIFM1P1, ECT2L, MGAT5B, FBP1, RETREG3, LINC00824, MAPK6P2, RNASET2, LINC00977, TMTC1, LOC643623, CACNA2D3, KRT8P22, SNN, CDKN2B-AS1, AOPEP, SH2B3, CHCHD4P2, LOC101928765, CLEC3A,
NPAS3, AASDHPPT, FAM182A, LIMA1, HNF1B, BNIP3P26, LOC101928989, GUCY1A2, TAFA5, PDIA4, CFTRP1, EIF2AK4, TSHZ1, LINGO2
